# SOX14 (SRY-box transcription factor 14)

Organism: Homo sapiens
Source: ChEA3 tissue library, urinary
Content: genes co-expressed with the factor in samples of this tissue

Co-expressed genes (300):
CTC-339O9.2 RP3-377O6.2 RP11-959I15.1 ZNF619P1 S100G RP11-138C24.2 RP11-84C10.1 MBNL3 DPRX FZD5 MRGPRX1 SLC39A2 NDUFS5P4 ATG3P1 RP11-973N13.2 RP11-98E6.1 ANGPT4 C7orf33 HMGCS2 RPL7L1P2 FREM2 TRIM33 SLC38A4 CTC-260E6.12 TDRD1
CHCHD3P2 RP11-499O7.4 RP11-56H7.2 RP11-1217F2.19 NBPF22P SLC7A15P GFPT1 GUCA2A HAVCR1 RP1-93L7.4 XAGE2 RP4-591B8.3 RP11-100E13.3 PTPRR DENND4C CEACAMP5 MTND3P8 VGLL3 RP11-677N16.1 FAHD2P1 NCAPD2P1 RP11-754I20.3 TRHDE RP11-500K19.2 PCDH10
RP13-157F18.2 CTC-559E9.13 CTD-2299E8.1 ZNF486 RBM22P3 SLC11A2 NOP56P2 GS1-541M1.2 AP000705.6 CHIAP3 RP11-611O2.6 MKRN5P LSP1P3 DNAJC3 KRTAP8-3P BNIP3P10 RP11-745H7.1 AC008132.14 RP11-557C9.1 HSPE1P11 PPP6R3 RP5-967N21.7 CYP2J2 PDE3B RP11-536C10.26
MTCO1P5 PTPRM RPL23P4 AC091492.2 NANOGP4 SKP2 UPK1B CTB-167G5.6 APOA2 RP11-601H16.1 PSORS1C2 ARF1P3 MYCL RP11-556O9.3 OR5AC4P BAMBI PEX13 RP11-684B2.5 NF1P11 RP4-789D17.4 AC079325.5 RP11-710E1.1 CYP2C60P EGLN3P1 SUMO2P2
NDUFB10P2 ARID3A SPINK1 RP11-30B1.1 IRGM CCDC85A RPL17P35 CDCA4P4 RPS20P23 GPAM RP11-232D9.4 RP11-810K23.7 XYLT1 SLC23A2 RP11-182E14.1 NET1 RALBP1 SP6 PHGR1 PTPN21 TBC1D3P6 SLC49A4 RP11-175B9.2 CTB-23I7.1 CTD-2138O14.1
ACOX1 RP11-375N9.2 MAN1A2 SUSD1 RP11-108N13.1 ZNF732 ACAP2 RPL31P40 PRDX3P1 STPG1 LMBRD2 TBL1XR1 NOL4 AC010141.4 DGAT2 CNGB1 OR7E4P DLGAP1 SDHCP1 RP11-1059L18.1 TMEM64 TUT7 CTC-260E6.7 SIGLEC7 TPM3P9
BRAF CSDE1 ZNF217 IGSF3 DMXL2 CTD-2269E23.4 IGHV3-79 RP1-127L4.10 TGFBRAP1 UQCRHP2 MED15P1 CYCSP6 CLDN18 R3HDM2P1 BNIP3P17 RCAN3 QSER1 BNIP3P22 PLEKHG6 PPY2P RP11-118E9.1 TAC3 OVGP1 GAB2 PRLR
RAX2 RDX ATF4P3 CCDC102B PRELID3BP1 RP11-777B9.5 CTD-2269E23.3 AP1B1P1 SLC9B1P1 LPCAT1 TSC22D2 PLSCR5 OR10W1 RP11-616M17.1 ADAM10 BSNDP1 RP11-3J11.1 BSX RP11-575G13.2 CAMK2G CYCSP4 RP11-614F17.1 KRT82 ZNF90 IGHVII-78-1
GJA6P AC006042.8 TUBBP11 TECTB CTC-311G1.2 RP11-326A13.3 KRT20 PBRM1 TPST1 MIGA1 OR10D4P SNAP91 PTTG1P1 ANO6 ABCD3 MYO18B RP11-18M17.1 MSR1 RP11-217F16.1 DAB1 OR52K3P HMGB1P16 ORMDL3 CFAP47 KRTAP9-7
SIGLEC28P RPL7AP69 SLC41A2 SULF1 ZDHHC20 MTND3P13 CDH1 HNF4GP1 UGGT2 SKIL KRTAP9-3 AL109923.1 PKD1L1 DLX6 CAB39L SMARCA1 BNIP3P29 RP11-375N15.1 CLUHP8 RP11-472F14.4 RP11-14J7.7 FGF4 STAU1 CLCC1 HLA-P
NEU2 KRTAP9-2 MEF2AP1 GPLD1 AC024067.1 KRTAP10-10 FNDC3B KRTAP10-4 LY6G6C GAPDHP66 KRTAP4-6 BMF GPX5 RP11-548K12.13 RP11-313J2.1 ZNF682 KRT71 KRTAP9-4 RP5-1173P7.1 PHKBP1 CBX3P6 AC009310.1 RLBP1 MTRNR2L1 NUDT19P5
RP11-1030E3.2 KLF2P3 BNIP3P24 CRH CEPT1 CCNYL2 KRTAP9-9 BAAT ANKRD30A RP11-42L13.2 DNAH3 TLR7 KRTAP3-3 RP3-407E4.4 PLA2G4E SLC2A10 RGL1 MAGEA5P TCHHL1 PTCHD1 KRTAP4-2 KRT31 KRTAP9-8 GUSBP12 KRTAP4-7
